# lomerizine

Organism: Homo sapiens
Source: DSigDB
Evidence: PubChem bioassay activity

Targets (1):
- GMNN (geminin DNA replication inhibitor): Potency 21.136 uM
